Organism: Homo sapiens
Source: Harmonizome dataset CCLE Cell Line Gene CNV Profiles
Set type: cell line
Association: gene-cell line associations by copy number variation of gene across cell lines
Measurement: copy number variation by microarray

High copy number (626):
NBDY, MEGF9, EIF1B-AS1, MYRIP, GAPT, PLK2, SLC2A9, MIR3138, DRD5, MIR548I2, GPR171, P2RY14, WDR1, DDX4, ESM1, GZMA, LYZL4, MIER3, SETD9, SLC38A9, IL6ST, GPR87, IL31RA, GZMK, SOX6,
GPX8, SLC15A5, MED12L, CCK, MIR449A, MIR449B, MIR449C, CDC20B, CCNO, MCIDAS, MTREX, MIR5687, RNF138P1, PLPP1, DHX29, GNRHR, UBA6-DT, STAP1, CENPC, TMPRSS11D, ESCO1, ANKRD55, UBA6, GLI2, MAP3K1,
MIR320C1, TMPRSS11A, TMPRSS11GP, ACTBL2, SNRPD1, GREB1L, GPBP1, HSPB3, TRAK1, TMPRSS11BNL, TMPRSS11B, FTLP10, MIR4798, LOC729950, CSN1S2AP, HTN1, HTN3, STATH, SULT1E1, CSN2, CSN1S1, FLJ36777, GRPEL1, TADA2B, LOC100129931,
CFAP184, MIR4454, TBC1D14, ABHD3, UGT2B4, UGT2A2, UGT2A1, SULT1B1, HTRA3, SS18, RUFY3, CALCB, AFAP1-AS1, AFAP1, NOL4, PSAPL1, SMR3B, CSN3, FDCSP, ODAM, PRR27, CSN1S2BP, OPRPN, SH3TC1, CABS1,
AMTN, DCC, MUC7, UGT2A3, MIR378D1, PSMA8, MIR4319, WFS1, LOC285484, JAKMIP1, SETBP1, LOC650293, HMX1, MIR1-2, MIR133A1, GRSF1, DCK, MIR581, UTP3, JCHAIN, ENAM, SNX18, ULK4, SMR3A, GPR78,
TRMT44, ACOX3, AQP4-AS1, AMBN, INSC, CALCA, CYP2R1, LINC01587, EVC2, HRH4, ARK2C, LOXHD1, EVC, MRFAP1L1, BLOC1S4, S100P, GAREM1, SYT14P1, LOC550113, TAF4B, PDE3B, ABLIM2, MOB1B, CYTL1, MSX1,
MRFAP1, MAN2B2, NSG1, INO80C, ZBTB49, LYAR, TMEM128, LOC93622, STX18, STX18-AS1, ZNF397, ZSCAN30, ZNF271P, ZNF24, ZNF396, AQP4, SLC14A1, CPZ, CHST9, GC, MIR4274, IMPACT, KC6, UGT2B7, WBP11P1,
PIK3C3, CRMP1, COPB1, ASXL3, MIR3975, MEP1B, PPP2R2C, MIB1, LOC100133461, SLC17A6, FANCF, OTOP1, USP17L5, USP17L6P, USP17L28, USP17L29, USP17L22, USP17L20, USP17L18, USP17L17, USP17L15, USP17L21, USP17L13, USP17L12, USP17L11,
USP17L25, USP17L9P, USP17L26, USP17L19, USP17L27, USP17L24, USP17L10, USP17L30, DTNA, PCAT18, ADRA2C, MIR302F, PSMA1, SIGLEC15, SLC14A2, EPG5, MIR320C2, ZNF521, CABYR, CFAP99, RNF4, ANO5, RNF138, KIAA0232, PLCH1,
ST8SIA5, GALNT1, RIT2, MAPRE2, RNF125, CTNNB1, UBB, CENPV, UGT2B11, KCTD1, LRPAP1, ARR3, RAB41, NPFFR2, SLC75A1, MIR4741, ADD1, NOP14-AS1, NOP14, HTT-AS, GRK4, HGFAC, OSBPL1A, MIR4800, MXD4,
HAUS3, ZFYVE28, LINC00955, TTR, DSG2, TRAPPC8, SLC25A52, B4GALT6, LOC100652770, IGFBPL1, ALDH1B1, FAM86EP, CDH2, CCDC179, DSG1, SVIP, GAS2, APOLD1, DDX47, MIR614, LOC100506314, GPRC5D, HTR7P1, RRAS2, SNORD49A,
SNORD49B, SNORD65, TRPV2, TNIP2, TMED11P, RNF212, CTBP1-DT, LOC100130872, CTBP1, FAM234B, GSG1, DSC1, RBBP8, FAM95C, TMEM175, CABLES1, GAK, FLJ31662, ZNF287, KLHL14, TPGS2, SORCS2, DSC2, MSANTD1, TMPRSS11F,
HTT, RPL13AP20, IDUA, HEBP1, DOK7, DGKQ, MOCS2, LOC257396, SPON1, DSG3, NDUFS4, SPON2, SH3BP2, FAM193A, UVSSA, LINC01559, LOC642366, FST, CRIPAK, PIGG, ZNF721, CTAGE1, ZNF876P, ZNF141, CD9,
SNHG29, LRRC75A, DSC3, DSG4, SHB, GATA6, ATP5ME, GABRA4, DCAF10, DEFB131A, ROCK1, COX7B2, SLC25A51, FGFRL1, PTBP2, SLC26A1, GPRC5A, MIR197, GNAT2, IFI44, IFI44L, PTGFR, MIR548AE2, COMMD8, ISL1,
TAPT1-AS1, ADAMTS3, ZBED11, ZNF732, RWDD3, TAPT1, MAEA, PCGF3, RIOK3, SLC35D4, TLCD4, FGFBP2, FGFBP1, MYL5, SLC49A3, EMP1, PDE6B, ASPNAT, AMPD2, C18ORF21, DNAJB4, GIPC2, ZNF624, REG1B, REG3G,
FBXL5, FHOD3, LETM1, RNU6-16P, TMEM129, SLBP, FAM53A, QDPR, CLRN2, BST1, CELF4, C1QTNF7, KIAA1328, PELO, CD38, TTC39C, SLC39A6, ELP2, ADGRL4, ALG14, ZZZ3, CCDC178, TLCD4-RWDD3, POLN, NICOL1,
NELFA, LOC729970, CNN3, MIR943, SCARNA22, RGS12, MOCOS, MIR187, MIR4318, NCAPG, DCAF16, LINC01085, MIGA1, MED28, ATP10D, FAM184B, GRIN2B, PHOX2B, ARL15, USP33, PIGK, NPC1, OR4C13, ANKRD29, CLNK,
MIR572, HS3ST1, RMC1, ITGA2, ITGA1, DPYD-AS1, PDS5A, STK32B, HSP90AB2P, LAMA3, FUBP1, NEXN, REG1A, SLC44A3, LOC100129917, CC2D2A, LOC441601, LCORL, CPEB2-DT, CPEB2, LINC00907, NSD2, EMB, MIR924HG, OR4C12,
ABCA11P, LDB2, DTHD1, LOC646813, CNGA1, NIPAL1, TXK, NKX3-2, LINC01096, LINC01097, MIR5091, ATF7IP, SMIM14, UGDH-AS1, LRRTM1, LOC344967, LOC401127, PTTG2, UGDH, SHISA3, PROM1, FGFR3, MIR4264, TACC3, GABRB1,
CORIN, NFXL1, GABRG1, LIAS, ARAP2, RPL9, SLC10A4, MIR574, TMEM156, KLHL5, FAM114A1, LIMCH1, H4C16, WBP11, H2AJ, GUCY2C, PGCKA1, ZAR1, YTHDC1, BEND4, MIR4802, PGM2, REG1CP, RELL1, REG3A,
TBC1D1, RAB28, PLBD1, GRXCR1, LUZP2, DCAF4L1, SLC30A9, TMEM33, UBE2K, UCHL1, DHX15, SLC22A23, FOLH1, WDR19, CPLX1, KLB, KLF3-AS1, KLF3, BOD1L1, TLR6, TLR1, TLR10, GABRA2, RFC1, ART4,
C12orf60, SMCO3, RERG, CHRNA9, RHOH, MIR4486, PTPN5, AK5, NAV2-AS4, STRAP, MGC27382, N4BP2, ATP8A1, SLAIN2, E2F8, CSRP3, NAV2-AS5, ZDHHC13, MRGPRX2, LGI2, MIR573, LOC100505912, SEPSECS, SEPSECS-DT, CCDC149,
MIR4275, ZNF595, NSUN7, TRIM49B, TRIM64C, TMEM86A, GUF1, GNPDA2, MIR4801, NWD2, ERP27, ARHGDIB, PDE6H, MGP, PTPRO, MIR4694, LOC100126784, TBC1D19, PPARGC1A, EPS8, STIM2, SOD3, SMIM20, KCNIP4-IT1, YIPF7,
SLIT2-IT1, SLC4A4, LAP3, PI4K2B, RBM47, MISFA, SPTY2D1, UEVLD, LDHAL6A, TSG101, IGSF22, GBA3, ADGRA3, OCIAD1, DBX1, ING4, ACRBP, SCARNA11, CHD4, NOP2, LPAR5, CCKAR, TRIM51G, RBPJ, TPH1,
ANAPC4, SEL1L3, RPRD1A, MIR218-1, LDHC, PACRGL, KCNC1, MYOD1, APBB2, HPS5, MRGPRX3, SAA3P, SAA1, SAAL1, OCIAD2, PARP8, SERGEF, SLC34A2, ZCCHC4, SAA4, LOC494141, SAA2, MRGPRX4, SAA2-SAA4, DERA,
NTF3

Low copy number (699):
DISC2, SERTAD4BP, ARHGAP21, TRIM64, DDR2, GUSBP2, SHLD2P1, TSNAX-DISC1, SIPA1L2, MAP10, SP140L, DISC1, ETV1, PCNX2, NTPCR, ATRNL1, MYO9A, LRIG2, LOC100507334, ZEB2, ZEB2-AS1, SPAG16, TMEM81, RBBP5, TMCC2,
HS3ST4, LOC284581, SLC45A3, RAB29, SLC41A1, NUCKS1, ELK4, LEMD1-AS1, SLC60A1, CDK18, LOC284578, NUAK2, LYPD8, MIR135B, TEX41, ZCWPW2, DSTYK, CNTN2, SLC26A9, PM20D1, KLHDC8A, LEMD1, RUMY1, PGBD2, ZNF692,
ZNF672, AVPR1B, MIR3124, QTMAN, SELENOI, HADHB, CFAP96, UFSP2, CCDC110, FCAMR, FCMR, IL24, PIGR, YPEL5, SRGAP2, DUSP22, LOC728323, ARHGAP15, TSLIG3A, LSAMP, ADGRF3, GAREM2, HADHA, PDLIM3, DYRK3,
RASSF5, YOD1, PFKFB2, IL10, C4BPB, C4BPA, CD55, IRF4, C1orf116, SH3BP5L, IKBKE, MIR558, MIR4765, RDH14, PTRHD1, CENPO, MYADML, SULT6B1, CEBPZ, CEBPZOS, FEZ2, LOC100288911, DRC1, SHISA9, ROBO1,
IL20, RHEX, KIF26B, LOC100271832, GEN1, MSGN1, RAD51AP2, NT5C1B, NT5C1B-RDH14, MIR3654, CYP1B1, LOC375196, PFN4, ITSN2, SF3B6, FKBP1B, TP53I3, EIF2AK2, TMEM178A, PRKD3, LCLAT1, GPATCH11, QPCT, FLJ38576, CYP4V2,
KLKB1, NCALD, MAPKAPK2, CR2, IL19, MATN3, LINC00954, TTC32, FBXO28, DEGS1, SMC6, NFASC, MIR205, MIR205HG, LHCGR, STON1, FOXN2, PPP1R21, OSR1, MIR4757, C1orf74, TRAF3IP3, HSD11B1, G0S2, TLR3,
IRF6, CDKL4, HNRNPLL, MFSD2B, WDCP, THUMPD2, FAM228A, NDUFAF7, VIT, KIF3C, RAB10, COX7A2L, HAAO, MTA3, OXER1, ZFP42, MTNR1A, CD34, TRIML2, LAPTM4A, RHOB, CNIH4, WDR26, MIR4742, LBR,
CAPN8, GPR55, LOC151484, MIR320B2, CCDC185, LINC01126, ZFP36L2, ADCY3, VSNL1, CDC42EP3, AIDA, FAM177B, BROX, MIA3, TAF1A, HHIPL2, NCOA1, BATF3, ZNF496, OR2W5, OR2C3, GCSAML-AS1, OR2B11, MIR4260, GEMIN6,
MORN2, DHX57, LINC00467, EHD3, SRSF7, NEK2, SNORA36B, MIR664A, MIR215, IARS2, MIR194-1, LOC728819, FAM228B, DYNC2LI1, STRN, LBH, DTNB, PCMTD2, KCNG3, LINC02817, LOC388942, LINC02898, PKDCC, SERTAD4-AS1, SERTAD4,
F11, CYRIA, TMEM247, CRIPT, RHOQ, ATP6V1E2, LINC01118, PIGF, MCFD2, MIR29B2, MIR29C, LOC148696, MYCNOS, MYCN, SRP9, LYPLAL1, GDF7, LOC340357, APOB, MIR1471, NPPC, LINC00471, PDE6D, COPS7B, HTR2B,
PSMD1, PTMA, B3GNT7, SPATA3-AS1, SPATA3, C2orf72, SNORA75, SNORD20, SNORD82, HEATR5B, TEX44, LOC151475, CAB39, STUM, ACBD3, NVL, LIN9, MIXL1, PYCR2, LEFTY1, LEFTY2, SDE2, ABCB10, RNF187, DUSP5P1,
ACTA1, NUP133, SLC16A14, OR2L8, OR2W3, OR2AK2, OR2T8, OR2M1P, UTP25, NLRP3, CALM2, NENF, ARHGEF33, OR13G1, SNORA16B, PPP2R5A, PACC1, OR6F1, RCOR3, GARIN4, OR2G3, OR2G2, GCSAML, MIR3122, DTL,
ATF3, BPNT1, RD3, TRAF5, F11-AS1, SRD5A2, OR2M5, SLC30A1, SLC30A10, SLC3A1, PPM1B, SIX3, LINC01121, SIX2, ABCG5, ASXL2, DUSP10, HLX, LOC339975, BIRC6, LINC01119, LINC00210, TGFB2-AS1, LDAH, RRP15,
TP53BP2, CAPN2, ARMC9, NUCLEOLIN, MIR4777, JMJD4, LOC100130093, ZNF847P, WNT9A, SNAP47, MIR5008, ITPKB, PRSS38, GUK1, IBA57, GJC2, PSEN2, MIR3620, C1orf35, MRPL55, ARF1, WNT3A, H3-3A, TAF5L, SPHAR,
RAB4A, CCSAP, TRIM17, MIR4666A, H3-4, H2AC25, H2BC26, URB2, OR14A16, OR11L1, OR2L2, CCT6A3P, OR2L1P, OR2L5, FLVCR1-DT, TATDN3, YWHAEP1, STPG4, MSH6, FBXO11, CAMK1G, NSL1, OR1C1, FLVCR1, VASH2,
ANGEL2, ATL2, UBXN2A, EPRS1, PREPL, LRPPRC, INTS7, SNORA22, CCT6A2P, SOCS5, PLXNA2, ALPP, ECEL1, LYPLAL1-AS1, PUM2, LOC645949, LOC100287704, SPP2, ITM2C, FBXO36, SP140, RPS6KC1, KCNS3, HJURP, MSL3B,
NEU2, TRIM58, OR2L3, TTC27, ZNF117, ERV3-1, ZNF273, ZNF680, LOC641746, ZNF107, EPCAM, MIR559, COQ8A, SOS1, GUSB, VKORC1L1, LPGAT1, ABCG8, PGBD5, PLEKHH2, LOC728730, ZNF733P, LINC00174, CD46, KCTD3,
MTARC1, ECEL1P2, DDX1, EIF4E2, CHRNG, CHRND, MIR5001, TIGD1, ALPI, CNIH3, TGFB2, NMUR1, PARP1, SNRPD2P2, SPRTN, EXOC8, GNPAT, LOC149373, OR2T1, LOC493754, SBDS, TMEM248, SNORC, LINC00538, PROX1,
EFHD1, LOC100286922, SCARNA5, SCARNA6, SAG, WDR35, GTF2IRD1P1, RABGEF1, TFPI2, ZNF735, ZNF736, ZNF138, MIR653, MIR489, MIR4652, HEPACAM2, SYT14, TRIM11, OR2T12, OR2T33, OR2M3, OR2M2, OR2M4, CYP51A1, CAPN9,
C1orf198, LINC01005, ATAD2B, CAPN14, MIR548AD, CRCP, ASL, ARL4C, TRIP12, TRAPPC12, ENAH, SP100, ADI1, RNASEH1, RNASEH1-DT, TRIM67, FSAF1, OR2T6, MIR3125, OR14C36, OR2M7, KCTD7, SP110, CTSE, KCNJ13,
GIGYF2, UGT1A1, USP40, ATG16L1, DNAJB3P, INTS4P2, SAMD9L, SAMD9, VPS50, DNAH14, GATAD1, PEX1, MGC16142, RBM48, FAM133B, TLR5, KCNK12, FAM89A, TTC13, ARV1, MIR1182, LRRD1, LOC100506474, ZNF727, AURKAP1,
C1orf115, KRIT1, MAP4K3, XDH, GALM, LINC01304, AGT, MARK1, RNU5F-1, PARVA, SORBS2, CAMK2D, CR1L, EYS, TSNAX, LINC00582, LINC00486, MIR4262, NTSR2, RPS7, STAG3L4, OR2T4, LOC400940, MYT1L-AS1, DGKD,
SOX11, CALCR, AKAP9, SUSD4, ANKIB1, LINC00570, PMS2P4, RAB3GAP2, PXDN, COG2, EML4, KLF11, CYS1, LOC100506274, TTC7A, COPS8, CR1, TRIB2, ZNF678, COLEC11, EPHX1, SILC1, NGEF, LOC441242, SNORA80B,
ODC1, KCNF1, PDIA6, LRATD1, CDK6, MSH2, E2F6, RRM2, MIR4261, GRHL1, EPAS1, RMDN2, CPSF3, ITGB1BP1, IAH1, SPATA17, LPIN1, LINC00487, MIR4429, SMYD2, INPP5D, FSHR, SLC66A3, ATP6V1C2, GRASLND,
LINC01249, OBSCN, SRBD1, TPST1, FBXO9, MIR4299, RIF1, RBM43, TNFAIP6, NMI, MIR4773-1, MIR4773-2, ZNF92, GSTA3, ARL5A, KIDINS220, ID2, ACKR3, ADAM17, EIF2D, ACP1, DKK3, PRSS56, ZNF518B, DIS3L2,
TMEM18, LINC01115, UGT1A8, UGT1A10, UGT1A6, UGT1A7, UGT1A3, UGT1A9, UGT1A4, UGT1A5, CIMIP5, GALNT14, GBX2, GCM1, CILK1, GSTA4, GSTA5, ALKAL2, TMEM63A, DIAPH3-AS2, RAB17, CAPN13, MIR663B, GREB1, FLJ33534,
DNER, EFHC1, PAQR8, ARFGAP3, RSAD2, CMPK2, ALPG, LOC730101, ROCK2, MCM3, DRC11, ASB18, ELOVL5, TRPM8, PID1, MIR3169, GSTA7P, PRLH, PCDH20, MBOAT2, MMADHC, KCNK2, USP47, SH3YL1, LINC01107,
MIR4267, MYT1, CENPF, RNF144A, DHFR2, TPO, CYP1B1-AS1, COL6A3, YWHAQ, RND3, KCNH1, ASB1, RBM44, DIAPH3-AS1, RHOU, GALNT2, KIF5C, HPCAL1, TRAM2, LAMB3, NSUN3, STX19, TFCP2L1, TSN

Set: HS729
disease: rhabdomyosarcoma (Cell Line Ontology, CLO_0004076)
